Organism: Homo sapiens
Source: Enrichr library DisGeNET
Set type: genes associated with a disease
Resource: https://www.disgenet.org

Genes (14):
- NCAM1 (neural cell adhesion molecule 1)
- CBFB (core-binding factor subunit beta)
- CBL (Cbl proto-oncogene)
- RUNX1T1 (RUNX1 partner transcriptional co-repressor 1)
- ABCG2 (ATP binding cassette subfamily G member 2 (JR blood group))
- CEBPZ (CCAAT enhancer binding protein zeta)
- MIR17 (microRNA 17)
- KIT (KIT proto-oncogene, receptor tyrosine kinase)
- MYH11 (myosin heavy chain 11)
- CHL1 (cell adhesion molecule L1 like)
- FLT3 (fms related receptor tyrosine kinase 3)
- JAK2 (Janus kinase 2)
- RUNX1 (RUNX family transcription factor 1)
- ABCB1 (ATP binding cassette subfamily B member 1)

Gene set: Core binding factor acute myeloid leukemia
